Organism: Homo sapiens
Source: Harmonizome dataset Achilles Cell Line Gene Essentiality Profiles
Set type: cell line
Association: gene-cell line associations by sensitivity of cell line to gene knockdown
Measurement: relative cell proliferation

Increased fitness (390):
F11R, ZNF195, STK35, SLC26A2, OR2B2, LILRA3, ARPC4, ARF1, SLC26A11, FXYD2, EIF2B4, NAALAD2, ZBTB17, EXO1, H2BW2, ZNF135, RIPK1, KCNH3, ZNF91, IMPA2, ACTR2, RBM19, GMIP, PKN1, ALG13,
SLC25A18, CIRSR, GUSBP4, PCDHGA11, LSM1, MATN3, EMX1, PAICS, BBOX1, USP30, HS6ST3, AP3S1, RASD2, SLA2, RAF1, ARF5, RAC1, OR7E5P, AOC2, GVINP1, ST13P4, COG2, RCN2, SLC1A5, TFAP4,
CDC42, ARSA, CALU, LTB, OLFM1, ZNF432, TRPM2, MPL, HYLS1, SLC6A10P, NANP, HAL, MECP2, PEBP1, JMJD1C, ATP6V1G2, COG3, CD300C, VN1R5, RNF17, CXCL16, KIF16B, TRPM5, SPPL2A, HYAL1,
TSHZ2, VHLL, MDH1B, BAZ2B, H4C16, KISS1R, API5, TAS2R31, MSH2, S1PR2, WIF1, RAB28, TGFB1, ACTR3, AP4S1, IL22, RGS11, NSD3, CLXN, MAN1A2, SEC24C, MMP19, EPS15, OR1S2, CCL8,
ALAS1, ATP6V0D2, SPCS2, HNRNPH3, MYL4, ARPC1A, ZNF362, GOPC, RC3H2, ZNF584, ZNF780B, CSF1, AKIP1, DECR1, POLL, AANAT, PLCZ1, DDX4, CYP4F22, CDKL3, STS, SMARCC1, IQGAP2, ANXA7, CD59,
SLC5A3, LIPH, SLC33A1, SGPL1, COBL, KCNJ8, OGFOD1, GNAI2, DDX5, RGS9, IMPACT, FCER1A, TRIM60, BRWD1, COX7B2, DSCAML1, FZD3, L3MBTL4, SCARF1, ARPC2, OAZ1, EED, MAB21L2, ABCD2, CNNM1,
H2BC14, GRINA, GNA13, PNPLA6, PTPRCAP, GALK2, MAPT, CPT1B, PDE6G, OR51T1, UGT1A4, MARF1, TSC1, F3, PAPSS2, FGG, ADAM29, OR3A3, OR10A2, RHOV, MRM2, GALNT6, IRS2, TRIM62, NOCT,
RARS2, CTSB, SPR, CHGA, DYRK1B, OR2T5, CNNM4, CHRD, CEACAM3, AGBL2, ARSF, HLA-DPA1, ZNF35, P2RY6, MUCL3, MBOAT7, TULP3, CASP2, FRMPD2, DPP8, NFKBIB, AHCYL2, GREB1, S100A13, ARHGAP29,
ANAPC2, STAT5A, UBE2D2, ARPC4-TTLL3, RSAD1, PYCR2, PCDHA8, CCKBR, EPAS1, GYS2, IFNA7, SLC16A4, ATP1A4, IDH3G, SPOCK1, RHOA, PZP, OR10A5, H2AB2, ACVR1, IGF1R, SENP5, IRF2BP2, CEACAM6, PCDHGB1,
MARCO, GALNT3, SLC2A4, RIOK1, GUSBP1, TAAR6, OR8G5, SLC9A8, SFXN2, P2RX4, ZNF555, MYNN, SCUBE3, SLC35D4, ADCYAP1R1, JMJD6, EVX1, DOCK2, SPRED2, EGFL6, SAFB, PPP1R8, SIX4, SIM2, TPR,
MIF, AMY2A, RAPGEF1, INSM2, SCYL3, TRNT1, PSMF1, ZNF222, ARL9, ADAM22, NPC2, DDX27, TAS2R14, PCDHGA5, H4C5, PRMT6, KLK15, PLA2G4B, KIF20A, XYLT2, BBX, CHST10, ADGRE1, KLK12, HEMK1,
CHN2, SCN5A, NIT1, IMP4, BRAF, BLOC1S1-RDH5, PSTPIP2, MAP3K11, LSAMP, IL26, CBX6, KCNIP4, PHOX2A, ZNF154, TATDN2, CYP3A43, CTNNB1, GOLGA4, FLT3, GFOD2, ADAM17, USP10, MRRF, ZFP36L2, ANTXR1,
KCNA6, ELAVL2, KLRA1P, RHO, RBPJ, TNS3, PRDM2, ILF2, ITPKA, TEX30, NFRKB, RNF112, EPHA4, KCTD3, PCDHGB3, ENPP5, ZNF79, IGLL1, ATP1B1, RXFP4, NR6A1, CETN3, SCN1B, ACOX3, GAD2,
SLC7A1, RMC1, HADHB, ZP2, EEF1D, MGP, TSSK3, ANPEP, CTSC, OR2G2, OR51F2, IL17RC, TRAF1, KRT18, LDLRAP1, H3-4, RCOR3, ATP11A, NRIP1, TNNC2, NINJ2, EEF1A1, ZNF333, ZNF514, SLC10A6,
PPP2R2D, ZNF22, DDX41, PIK3R1, USP7, SNX2, TBC1D8B, EMX2, PHF5A, VTA1, SOX10, DDIT4, GRK4, CCR10, PIK3R6, SORCS3, METAP1, PIGK, UGT1A3, AIF1L, USP6, FFAR2, ZNF569, MFHAS1, HCAR1,
H2BC3, AP3M2, TEC, AKAP3, GALNT7, ARHGAP1, SHBG, ADAMTS1, SLC14A2, HAND2, BCAR3, RNF138, KCNN1, SLC37A2, JMJD7-PLA2G4B

Decreased fitness (537):
H2AC15, ZNF688, H2AC17, IREB2, TNFSF15, NEB, UQCRQ, FOXA3, EME1, FOXA1, KCNJ5-AS1, SP3, CDK4, PCDHGA10, ACAD9, ZC3H18, CKAP5, EP300, SPDEF, ELAC2, COX10, CDK10, EIF3F, MYLK3, DUSP22,
NDUFB7, SOX6, ARIH1, FOXK2, UBA2, PREB, POLD4, OGDH, ITGAM, DNM2, CENPA, COX7C, CBL, NDUFS1, NUCLEOLIN, PSMC2, NLGN1, RPS17, ZNF57, SEM1, DLAT, SIN3A, GPR83, PLXNA3, PMPCB,
SENP3-EIF4A1, NFIC, PPP2R3B, DNASE1L2, H2AC8, U2AF1, KRT13, TP73, CARD9, TRRAP, RREB1, NDUFA9, ATP1A3, PHF11, ERBIN, CD207, CAMK1, TAF2, AAK1, MET, RSPO3, AK1, FNTA, PPARGC1B, SRRT,
SMC2, TFAP2A, FOXD4L4, FOXD4L5, RAP1GDS1, KARS1, ZNF217, SP8, PIK3CA, RAB43, MYBL2, LRP3, CBLL1, MAFK, FZD9, ABAT, MPPE1, BIRC5, RPS14, H2AZ1, P2RY13, NDUFS7, IARS1, ZNF571, PEX5,
SGCB, RXRG, RPL37, GRK1, SUPT5H, ARHGAP15, LOC390705, ATP5PO, CLIC2, ZNF48, TOP2A, PSMA4, ZNF140, CDC5L, POLR1C, MLC1, HOXA10, ANK2, NDOR1, SLC25A3, NDUFA10, ZNF595, PRPF31, ADGRD2, TAF8,
PSMA1, ZNF490, BCHE, NDUFA11, ERBB3, MYBPH, CAPN7, GATA4, TRIM41, PHPT1, TRIM50, FOSL2, RARB, SEPHS1, RUVBL2, CELA2B, CDK13, AURKB, CAND1, TRPV6, CACNA1F, ATP5F1A, GALNS, CUL1, SMARCE1,
RPS4X, GTPBP4, H3C1, MYF6, LOC100508408, ATM, BRCA1, PTGER1, PRPF8, PLCD3, TSPAN17, SLC15A2, NUMA1, BCS1L, RPS13, IL1B, ITGB4, ATP1A1, MRPL38, RNASET2, PPP2CA, RAB22A, BRD4, ATP5F1C, CDK9,
U2AF2, UNKL, H4C13, KRT73, PIK3CD, CACNA2D2, KISS1, SMARCA5, GPR31, ZNF546, GSC, MYH9, ATP5MF-PTCD1, NDUFV1, VPREB1, SRM, USP5, EIF3H, MXD3, MBD6, NDUFB2, RPGR, CTAGE1, CCT6A, SUPV3L1,
PHACTR4, SRSF1, ZNF250, PMVK, HOXD11, TUBG1, DYNC1H1, CANX, CYC1, OVOL1, COX11, CHST1, RPS6, SLC30A9, CP, ABHD16A, ZNF436, MRPL37, ADORA1, ZNF45, CNGB3, CTDSP1, USP40, GRSF1, MORC3,
TAF4, CCR7, EGR3, DHX8, TCOF1, SLC2A5, PNPT1, TRPS1, GPBAR1, TRIP13, PFAS, ELF1, COL5A2, PPIA, EIF4A1, NIN, ZNF500, PSMC3, GUK1, DPRX, GTPBP1, HNRNPM, SEMA5A, ISY1-RAB43, FBXO17,
IL3RA, ARHGAP17, CYP17A1, PYROXD1, L3MBTL2, SKA2, ITGA4, CLASP2, NAMPT, GPX1, HCCS, SLC45A2, LRPPRC, SEC13, SLC2A11, HUWE1, UQCRC1, PRKCZ, LOC647208, TBXT, NINJ1, CDC34, KDM1A, BMP2, LDHB,
ETFDH, HSD17B12, LTK, AFG3L2, UGCG, KRT19, SDS, SRGAP3, D2HGDH, IL1R1, CENPF, GATAD2A, TRIM36, NDUFB9, E2F1, FLNB, ZBTB45, RBBP4, PHF23, NFIB, MYL12B, SLC6A4, IL36A, ADGRE3, ATP5F1EP2,
USP14, BCOR, INSM1, EIF2AK2, SNRNP70, HSPA9, NMBR, BPNT2, CRKL, YBX1, DDX47, EIF5B, RPS11, HRK, POLG2, GTPBP3, LHX5, MRC2, LIG4, TSHZ3, TANK, G3BP2, ZFYVE16, ALDH3B2, PAF1,
HNRNPK, PLAU, MADD, UCHL3, H2AC25, NUDT1, RTF1, OR2T1, KLRB1, CHST14, SDHD, CDKL4, PDE9A, MED12, IFIT3, DIP2A, CLIP1, RUFY1, ZNF81, RPL31, RPS9, CCDC71, UBE2F-SCLY, SF3B3, RXRB,
MYLIP, BRD8, SYT9, TAS2R4, GNA14, NPC1, DLX6, PPWD1, MSRA, MAP3K8, MTA1, SLC2A9, TAS2R38, ZRANB2, TOPORS, PSMD7, IVNS1ABP, MCTP2, HLA-DQB2, ZMYM1, SON, ATXN7, IL13, UBQLN4, FETUB,
AQR, MED28, SAE1, FGFR1, SIRT2, EIF5AL1, PRKAB2, ZNF461, TRPM6, CDC37, POLR2A, CPSF1, RNF167, ZNF117, ZNF568, PCDHA2, NDUFA5, GPR78, MRPS28, ECD, ADAMTS18, PFN1, CALML3, CEBPD, CYBRD1,
SECISBP2L, RBM47, VPS37A, PCDHB9, RPS19, ACAA1, SP1, PSAT1, CCT5, H3-5, COX8A, A2ML1, APOM, GRK7, GTF2F1, RASA1, MYL12A, RAB1B, GAK, PCSK6, TRPC4, SORD, CYP2C9, SENP3, LRRK2,
GTF2A1, TGFB1I1, DUX3, PKD2L2, CEBPA, TRIM45, H3C10, ARHGAP20, H3C4, MDK, ADCK1, H2AC20, NPHP4, RAB11FIP5, BAG6, ZNF655, IGF2R, POLR2D, EIF4E, PRDM10, MED9, THOP1, ACTC1, PTPRM, PARP12,
H2AC6, CERT1, KCTD6, SSB, COX4I1, CELF3, ITGA2B, DSCAM, URI1, CHRM4, FGD5, ANKRD17, PSMB5, NACA, ERCC1, PEX12, CYP11B2, RNF149, OC90, SLC25A40, PHACTR3, GRB2, E2F3, NDUFA8, RPTOR,
HEY2, TACC3, FIP1L1, C8G, TASP1, LONP1, TUSC1, CD72, BCL2L10, LAMA3, TUBGCP3, TBC1D8, ABCC8, AGPAT2, SNRPC, MMP14, EIF5A, CSE1L, CXCL6, NCBP1, DNAJC7, ABLIM3, RPSAP9, TCF4, EPX,
ADGRL2, LAMP2, SOX18, ATP6V1H, SIN3B, PECR, INPP5A, HPCA, KCNJ6, ATP6V0A1, SIAH3, NEDD8, HSPD1, DHX9, C17orf75, DCHS2, IDE, APOA2, CHAF1A, RNASEH2A, TAS2R60, FARS2, CX3CL1, STAMBPL1, COPS8,
B3GNT4, POFUT4, ATF4, ZNF788P, GNE, CABP4, MKRN3, GAP43, NFX1, MYBBP1A, PRICKLE4, ST8SIA6

Set: MDAMB453
